microRNA set: RPS10
Species: Homo sapiens
Database: miEAA, miRTarBase mature

microRNAs (10):
hsa-let-7a-5p, hsa-miR-1296-5p, hsa-miR-193b-3p, hsa-miR-20a-5p, hsa-miR-3176, hsa-miR-421, hsa-miR-423-5p, hsa-miR-484, hsa-miR-92a-3p, hsa-miR-99b-5p
